regulation of axonogenesis
Homo sapiens, miEAA, miRPathDB GO Biological process mature

microRNAs (15):
hsa-miR-1-3p hsa-miR-153-3p hsa-miR-200b-3p hsa-miR-200c-3p hsa-miR-21-5p hsa-miR-29a-3p hsa-miR-429 hsa-miR-448 hsa-miR-487a-3p hsa-miR-519a-3p hsa-miR-519c-3p hsa-miR-6132 hsa-miR-6836-5p hsa-miR-9-5p hsa-miR-92a-3p
